ASB16 (Homo sapiens): relations recorded in curated interaction databases

ASB16 interacts with ABL1 (IntAct) [PMID 17474147]; AHCY (BioGRID) [PMID 24337577]; CKB (BioGRID) [PMID 24337577]; CSE1L (BioGRID) [PMID 24337577]; CUL5 (BioGRID) [PMID 24337577]; ELOB (BioGRID) [PMID 24337577]; ELOC (BioGRID) [PMID 24337577]; FTH1 (BioGRID) [PMID 24337577]; FYN (IntAct) [PMID 17474147]; GAPDH (BioGRID) [PMID 24337577]; GRB2 (IntAct) [PMID 17474147]; H1-2 (BioGRID) [PMID 24337577]; H2AZ1 (BioGRID) [PMID 24337577]; H2BC15 (BioGRID) [PMID 24337577]; H3-3A (BioGRID) [PMID 24337577]; H3-3B (BioGRID) [PMID 24337577]; H4C1 (BioGRID) [PMID 24337577]; H4C11 (BioGRID) [PMID 24337577]; H4C12 (BioGRID) [PMID 24337577]; H4C13 (BioGRID) [PMID 24337577]; H4C14 (BioGRID) [PMID 24337577]; H4C15 (BioGRID) [PMID 24337577]; H4C16 (BioGRID) [PMID 24337577]; H4C2 (BioGRID) [PMID 24337577]; H4C3 (BioGRID) [PMID 24337577].
ASB16 interacts with H4C4 (BioGRID) [PMID 24337577]; H4C5 (BioGRID) [PMID 24337577]; H4C6 (BioGRID) [PMID 24337577]; H4C8 (BioGRID) [PMID 24337577]; H4C9 (BioGRID) [PMID 24337577]; HIF1AN (IntAct/BioGRID) [PMID 24337577, 28514442, 33961781]; HSPA1A (BioGRID) [PMID 24337577]; HSPA1B (BioGRID) [PMID 24337577]; HSPA7 (BioGRID) [PMID 24337577]; NCK1 (IntAct) [PMID 17474147]; PGAM1 (BioGRID) [PMID 24337577]; RAN (BioGRID) [PMID 24337577]; SPDL1 (IntAct/BioGRID) [PMID 28514442, 33961781]; SRC (IntAct) [PMID 17474147]; SVIL (BioGRID) [PMID 24337577]; VIM (BioGRID) [PMID 24337577].